Organism: Mus musculus
Source: UniBind robust binding sites (part 2 of 3)
Method: ChIP-seq peaks with a well-placed motif match, within 1000 bases of a transcription start site; from most of the collection's experiments

Genes with a site, most supported first, continued:
7530416G11Rik, Sco2, Klhdc7b, Abcd2, Slc2a13, Lrrk2, Pdzrn4, Yaf2, Slc38a1, Or8s16, Cacnb3, Arf3, Lmbr1l, Tuba1b, ENSMUSG00000116223, 4930578M01Rik, Kcnh3, Prpf40b, Aqp6, Gpd1, Dip2b, Tmt1a, 1110013H19Rik, Zfp740, Map3k12,
ENSMUSG00000052414, Atf7, ENSMUSG00000036305, Cmarr, D930007P13Rik, Naa60, Gm20695, Crebbp, Adcy9, ENSMUSG00000008658, Grin2a, Zc3h7a, Gm6305, Mpv17l, Bmerb1, Ifitm7, Sdf2l1, Slc7a4, Dgcr2, Gm20518, Zdhhc8, Tango2, Arvcf, Septin5, A930003A15Rik,
ENSMUSG00000099233, Gm49598, Camk2n2, Ece2, Chrd, Vps8, Etv5, Rtp4, A230028O05Rik, P3h2, Gmnc, Gm46560, Wdr53, Fbxo45, Lmln, Slc12a8, Mylk, Gsk3b, Naa50, Atp6v1a, Abhd10, Cd47, Cblb, Alcam, Zbtb11,
ENSMUSG00000102101, Col8a1, Gm49576, Dcbld2, ENSMUSG00000086827, Cpox, Epha6, ENSMUSG00000089685, Zfp654, Cggbp1, Vgll3, Gm15555, 4930578N18Rik, Mir99ahg, ENSMUSG00000102344, Gm49603, Chodl, Adamts1, Gm32624, Ltn1, ENSMUSG00000116885, Krtap13-1, Krtap15-1, Krtap14, Krtap11-1,
Tiam1, Sod1, Eva1c, Gm49613, Cryzl1, Itsn1, Smim11, Dop1b, Morc3, ENSMUSG00000116927, Gm41505, Kcnj6, 1600002D24Rik, Lca5l, Tfb1m, 1700102H20Rik, Tmem181a, Rsph3b, Gm49719, Rsph3a, Gm1604a, ENSMUSG00000116860, C87487, ENSMUSG00000117015, 4930452A19Rik,
ENSMUSG00000089907, Prkn, Pacrg, Gm37402, Gm49669, Prdm9, Lix1, Zfp213, Tbc1d24, Tbl3, Ndufb10, Tmem204, Prss34, Pigq, Mrpl28, Luc7l, Syngap1, Gm49793, Smim29, ENSMUSG00000116884, Rps10, ENSMUSG00000087387, Gm49804, Pacsin1, Bltp3a,
Gm49874, ENSMUSG00000002250, Fkbp5, Armc12, Gm23887, Srsf3, Gm16196, Rab44, Gm22327, Gm50018, ENSMUSG00000118157, Pknox1, ENSMUSG00000093323, Gm50108, Gm50000, ENSMUSG00000090952, Angptl4, Prrt1, Ly6g6d, Ly6g6e, Prrc2a, Gm17705, Ddx39b, Gm22589, Mir6975,
H2-D1, Cchcr1, Tcf19, ENSMUSG00000086867, Tubb5, Ppp1r10, Mir1894, Rnf39, Cd2ap, 1700071M16Rik, Rcan2, Enpp4, Lrrc73, Abcc10, Foxp4, Gm20596, Apobec2, Gm49901, Plcl2, Sgo1, Shd, Sh3gl1, Dus3l, Clpp, Fbxl17,
Mir6420, Gm49866, Twsg1, Myl12a, Gm49909, Alk, Rasgrp3, Crim1, ENSMUSG00000117648, Qpct, Tmem178, ENSMUSG00000117393, Mcfd2, ENSMUSG00000117486, Foxn2, Gm10556, Epc1, Gm37148, Rbbp8, Gm50069, Gm49968, Npc1, ENSMUSG00000117536, Gm29992, Gm50097,
Gm7720, Nol4, ENSMUSG00000086287, Ino80c, Slc39a6, Mocos, Gypc, Apc, Gm10548, ENSMUSG00000118380, Ecscr, Sting1, Gm50399, C330008A17Rik, Pcdhac2, Spry4, ENSMUSG00000118257, Ppp2r2b, ENSMUSG00000118074, Gm38337, Fem1c, Ticam2, Gm5095, Snx2, Gm50365,
Gm24514, ENSMUSG00000080671, Lmnb1, Marchf3, Ctxn3, Fbn2, Rbm22, Camk2a, Bvht, Spink7, Onecut2, Gm50368, Grp, Gm9926, Seh1l, Gm26910, Cep192, 4930549G23Rik, Mir6356, Rab27b, 4930503L19Rik, Poli, Mbd2, Dcc, ENSMUSG00000117984,
Mapk4, Gm9925, Cxxc1, Smad7, Ark2c, Ark2n, ENSMUSG00000056682, ENSMUSG00000087838, ENSMUSG00000088143, Gm31265, Gm50417, Ptgr3, Gm50386, Dok6, Aldh3b3, ENSMUSG00000024869, Gm16312, Nudt8, 4833408A19Rik, Aip, Coro1b, ENSMUSG00000097233, Actn3, Zdhhc24, LOC132660285,
Yif1a, 4930481A15Rik, Snx32, Znhit2, Ehd1, Gm14963, Cdc42bpg, Macrod1, Gm54798, 9830166K06Rik, Chrm1, Slc3a2, Eef1g, Incenp, ENSMUSG00000118100, Fads3, ENSMUSG00000064032, Fen1, Tmem258, Vps37c, Tmem132a, Tmem109, Patl1, Gnaq, Prune2,
Zfand5, Cemip2, 2410080I02Rik, Klf9, Apba1, Tjp2, Zng1, Gm50376, Smarca2, Vldlr, Gm28228, Ak3, Cstf2t, Ppp1r3c, Rpl10-ps6, Fra10ac1, Slc35g1, Zfp518a, Mir8092, Mms19, Ubtd1, Ankrd2, Crtac1, Cnnm1, Gm47936,
Erlin1, Scd2, Scd4, Scd1, Sema4g, Pdzd7, Sfxn3, ENSMUSG00000100417, Kcnip2, Ldb1, Fbxl15, Cnnm2, Nt5c2, Ina, Neurl1a, Sh3pxd2a, Sfr1, ENSMUSG00000097636, Dusp5, Gm50394, Rbm20, Plekhs1, Vwa2, ENSMUSG00000118178, Shtn1,
Prlhr, Nanos1, Fam171a1, Ucma, Camk1d, A230108P19Rik, Gm38386, Celf2, Taf3, ENSMUSG00000103570, Itih2, C1ql3, Gm37356, Cacnb2, Arl5b, Nsun6, 4930447M23Rik, 4921504E06Rik, Arhgap21, Gm13375, Abi1, Cacna1b, Pnpla7, Mrpl41, Nsmf,
ENSMUSG00000092845, Gm53031, Tubb4b, Lrrc26, Grin1os, Grin1, Edf1, Egfl7, Mir126a, Mir126b, Rxra, Ttf1, Sptan1, Ier5l, Gpr107, D330023K18Rik, Fibcd1, ENSMUSG00000090157, ENSMUSG00000099155, Swi5, Ciz1, Bbln, Eeig1, St6galnac4, Ak1,
Sh2d3c, Tor2a, ENSMUSG00000086939, Lmx1b, ENSMUSG00000089596, Mvb12b, ENSMUSG00000085987, C230014O12Rik, Gm38389, Hspa5, Gm44443, Dennd1a, Lhx2, Rpl35, Qtman, Zeb2, Zeb2os, ENSMUSG00000098566, Orc4, Mbd5, Gm25215, Lypd6b, Stam2, Nr4a2, Pkp4,
Tanc1, Pla2r1, Rbms1, ENSMUSG00000087794, Gm13627, Chrna1os, Chn1os3, Agps, Pde11a, Gm13673, Zfp804a, ENSMUSG00000097187, P2rx3, Dgkz, Creb3l1, Phf21a, ENSMUSG00000081476, Lrrc4c, Trim44, Gm13996, Abtb2, Mpped2, Slc12a6, ENSMUSG00000096764, Gpr176,
Disp2, Rpusd2, Rhov, Epb42, Serf2, ENSMUSG00000087056, Blvra, Mrps5, Zfp661, Bcl2l11, Tmem87b, Vinac1, Vps16, Pced1a, Lzts3, Smox, Rassf2, Gpcpd1, ENSMUSG00000083215, Kif16bos, Pcsk2, Pcsk2os1, Rrbp1, Kat14, Pet117,
Polr3f, Dzank1, Slc24a3, Cfap61, Insm1, Cst3, Tcf15, Ttll9, Chmp4b, Gm14216, Edem2, Phf20, Tgif2, 5730471H19Rik, ENSMUSG00000080880, ENSMUSG00000077990, Snhg17, Ppp1r16b, Sack1d, Top1, Zhx3, Gm22936, ENSMUSG00000096635, Gdap1l1, Fitm2,
ENSMUSG00000053353, Ttpal, Ywhab, Ctsa, Neurl2, Gm14397, Slc35h1, Zfp663, ENSMUSG00000092796, ENSMUSG00000085129, Prex1, B4galt5, ENSMUSG00000085914, Gm20431, Peds1, Cebpb, Pard6b, Nfatc2, Atp9a, Gm14250, 4930529I22Rik, Tshz2, Zfp217, Gm14641, Gm14271,
Rbm38, Pmepa1, Pmepa1os, Rab22a, Ppp4r1l-ps, Vapb, Ctsz, Gm14616, Phactr3, Ppp1r3d, Fam217b, Cdh4, Mrgbp, Nkain4, Gm14341, Eef1a2, Myt1, Pkia, C230057A21Rik, C030034L19Rik, Gm16337, Mir124a-2, Cyp7b1, Mtfr1, ENSMUSG00000082766,
Gm37480, Nlgn1, Gm25152, Nceh1, Mynn, Gm37834, Sox2, Anxa5, 1810062G17Rik, Mir7009, Gm11548, ENSMUSG00000105516, Intu, Pgrmc2, Jade1, Gm29230, Maml3, ENSMUSG00000065070, ENSMUSG00000105444, Dclk1, Siah2, 4930593A02Rik, Med12l, Gm43570, Veph1,
Gm43516, Gm10292, Gm37213, Gm24150, Glrb, Trim2, Sh2d2a, Gm37584, Mtx1, Efna1, S100a16, Rorc, Celf3, Snx27, Gm15265, ENSMUSG00000085956, Sema6c, Mindy1, Bola1, H2ac21, H2bc21, H2ac20, Gm15444, ENSMUSG00000106431, H3c15,
Gm20632, ENSMUSG00000106587, Gm42743, H3c13, H2bc18, Polr3gl, Pde4dip, Phgdh, Gm43465, Nhlh2, Gm43241, Tspan2, Tspan2os, ENSMUSG00000089075, Syt6, Magi3, Lrig2, ENSMUSG00000105659, Inka2, ENSMUSG00000084640, Csf1, ENSMUSG00000105944, Atxn7l2, Henmt1, ENSMUSG00000051638,
ENSMUSG00000105509, Gpr88, Cdc14a, Plppr5, ENSMUSG00000098097, Gclm, Dnttip2, Mir760, Pde5a, Arln, 4933405D12Rik, Usp53, Arsj, Neurog2, Alpk1, Ap1ar, Gm43653, Slc39a8, Gm5105, Mttp, Tspan5, Sh3glb1, ENSMUSG00000106424, ENSMUSG00000104841, Gm43240,
Znhit6, Gm43334, Gipc2, ENSMUSG00000097293, ENSMUSG00000090163, St6galnac3, Slc44a5, Erich3, Lrriq3, Fpgt, Ubxn2b, Sdcbp, Ints8, Gem, Pdp1, 1700123M08Rik, ENSMUSG00000085027, ENSMUSG00000080359, Gm11837, Ripk2, Parail, Wwp1, ENSMUSG00000086017, Pou3f2, Klhl32,
Ndufaf4, Ufl1, Gm11915, Gm11922, Bach2, Rragd, Pm20d2, C9orf72, ENSMUSG00000084828, Lingo2, Aco1, Atosb, Unc13b, ENSMUSG00000092675, Frmpd1, Shb, Igfbpl1, Coro2a, Nr4a3, Slc44a1, Klf4, Ecpas, Gm11209, Whrn, Gm11484,
Gm11228, Tyrp1, Sh3gl2, ENSMUSG00000054351, Fggy, Cyp2j13, Nfia, Patj, Usp1, ENSMUSG00000092763, Dnajc6, Pde4b, Mier1, Dnai4, Gm12731, Osbpl9, Faf1, Gm12951, Tesk2, Hpdl, Hyi, Or13p4, Ermap, Ppcs, Zmynd12,
Scmh1, Smap2, Rlf, Gm12890, Trit1, Bmp8a, Mtf1, Epha10, Grik3, Ago1, Zmym4, Gm12958, Gm12968, Hpca, Bsdc1, Gm12979, Col16a1, ENSMUSG00000085517, Nkain1, Srsf4, ENSMUSG00000083368, Taf12, Wasf2, 1700021N21Rik, Stmn1,
ENSMUSG00000092812, Mir6403, Man1c1, Clic4, Rcan3, Luzp1, Lactbl1, Rap1gapos, Pla2g2c, Ubxn10, Pla2g2d, Iffo2, ENSMUSG00000094359, 4933427I22Rik, Gm50453, Padi4, Ddi2, Efhd2, Gm29367, Fhad1os1, Gm37624, Disp3, Kif1b, Gm13070, H6pd,
Phf13, Klhl21, Gm9768, Gpr153, Prdm16os, Plch2, Rer1, Morn1, Prkcz, Mib2, Cdk6, ENSMUSG00000106588, Krit1, Ankib1, Abcb4, Crot, ENSMUSG00000099209, Gm37153, Dmtf1, Elapor2, Gm15734, Gm42676, Gm42675, Armc10, Fbxl13,
Napepld, A930003O13Rik, Lhfpl3, Hycc1, Cdk5, Slc4a2, Nub1, Htr5a, Cnpy1, 9530036O11Rik, Gm9899, Ost4, Cad, Ywhah, Ctbp1, Maea, Slbp, ENSMUSG00000106834, Nsd2, Zfyve28, Cfap99, Tnip2, Gm43791, Ablim2, H2af-ps1,
Mir7689, Tbc1d14, Ppp2r2cos, Evc2, Otop1, Gm43020, Prom1, ENSMUSG00000072962, Gm43505, D5Ertd615e, Qdpr, 8030423F21Rik, ENSMUSG00000077316, Gm10441, Cckar, Gm10440, Gm43706, Pcdh7, Rell1, 5830416I19Rik, Pgm2, Gm43837, Smim14, Gm43552, ENSMUSG00000107195,
N4bp2, ENSMUSG00000106978, Slc30a9, Kctd8, ENSMUSG00000093129, Dcun1d4, Gm43415, Tmem165, Grsf1, Parm1, Gm43039, ENSMUSG00000088949, Cnot6l, Hpse, Wdfy3, ENSMUSG00000106492, Gm15844, Slc10a6, Lrrc8b, Gm26692, ENSMUSG00000105421, Rpl5, Tmem175, Gak, Fbrsl1,
Gm42596, A630023P12Rik, Mir701, Gm43677, ENSMUSG00000099130, Gm16019, Sez6l, ENSMUSG00000104576, Cmklr1, Svop, Myo1h, Tchp, Ankrd13a, 4930515G01Rik, Pop5, Dynll1, ENSMUSG00000086368, Triap1, Gatc, ENSMUSG00000107353, Gm42853, Rfc5, ENSMUSG00000086075, Nos1, ENSMUSG00000098072,
Fbxo21, ENSMUSG00000088085, Slc8b1, Drc10, Tpcn1, Gm43579, Hectd4, Trafd1, Gm42020, Tmem116, Erp29, Acad10, Brap, Gm15481, Tctn1, Pptc7, P2rx4, Anapc5, Kdm2b, A930024E05Rik, Gm43412, Setd1b, AI480526, Gm15857, Gm42908,
Kntc1, Rsrc2, Ogfod2, ENSMUSG00000085433, Pitpnm2, Ubc, Gm10382, Aacs, Glt1d1, Tmem132d, Gm42495, Nupr2, Gm43166, Auts2, Gm42442, Gtf2i, Mir7228, Lat2, Limk1, ENSMUSG00000107322, Gm50473, Cldn3, Vps37d, Fzd9, Gm43091,
Styxl1, Mdh2, Mospd3, ENSMUSG00000105408, Pcolce, ENSMUSG00000029720, Lrch4, Agfg2, Cops6, Zfp157, Prkar1b, Snx8, Lfng, Gm43703, Gna12, ENSMUSG00000084934, Mmd2, Actb, Grid2ip, Bri3, Trrap, Rnf6, Cdk8, Lnx2, Polr1d,
ENSMUSG00000084513, Gm15409, ENSMUSG00000108207, Gm15408, Hmgb1, ENSMUSG00000107271, Medag, ENSMUSG00000107164, ENSMUSG00000106879, Wdr95, Fry, Pds5b, Kl, Pon3, C1galt1, Rpa3, Gm45062, Tmem229a, Arf5, Prrt4, Atp6v1f, Ube2h, 1700095J07Rik, ENSMUSG00000086854, Cep41,
Copg2, ENSMUSG00000085321, Gm13848, 1700012A03Rik, Plxna4, Slc35b4, Akr1b8, Akr1b10, Cald1, Kdm7a, Gm49041, Slc37a3, Tmem178b, Gm37003, Trpv6, Or9a2, Zyx, Gm44284, Tcaf1, Tpk1, Gm43880, Cntnap2, Pdia4, Tmem176a, Tmem176b,
Ccdc126, Fam221a, Cycs, 5430402O13Rik, Mir148a, Gm6559, Gm4872, Creb5, Gm16499, Prr15, 9130019P16Rik, Mturn, Gm28402, 6430584L05Rik, Adcyap1r1, Nap1l5, Snca, Prdm5, ENSMUSG00000085689, Gadd45a, E230016M11Rik, ENSMUSG00000106403, Polr1a, Ptcd3, Atoh8,
Wbp1, ENSMUSG00000107926, Sfxn5, Cct7, Pradc1, Rab7, Gm43999, Podxl2, Mcm2, Gm44178, Gm44207, Gm15737, Lrig1, Uba3, ENSMUSG00000094510, ENSMUSG00000097834, Pdzrn3, Gm44169, Crbn, ENSMUSG00000098674, Oxtr, Creld1, Gm44167, Slc6a11, Mbd4,
Ift122, Dcp1b, Fbxl14, Kdm5a, Tmem121b, Hdhd5, Cecr2, Iqsec3, Gm16557, Lpar5, Gapdh, Prmt8, 4921513H07Rik, Mir7233, ENSMUSG00000107060, Gm44190, Clec2d, Gm50630, Grin2b, Gm26653, H2aj, ENSMUSG00000105415, Erp27, Pik3c2g, ENSMUSG00000080921,
Cmas, Etfrf1, Dnai7, Mansc4, Sinhcaf, ENSMUSG00000085355, Resf1, Bicd1, Gm15873, Zfp580, Zfp667, Zfp772, ENSMUSG00000098900, ENSMUSG00000110105, Clcn4, Mir5620, Zfp446, Kptn, Hif3a, Gipr, Gm25134, Rtn2, A930016O22Rik, Zfp235, Zfp111,
Smg9, Cic, Cnfn, Bckdha, Exosc5, Pld3, Akt2, Samd4b, Gm26604, Spint2, Zfp568, Zfp82, ENSMUSG00000109467, Proser3, Gramd1a, ENSMUSG00000108737, Cebpg, ENSMUSG00000108333, Gm35611, Nudt19, ENSMUSG00000097509, Dpy19l3, Gm37452, Gm30684, Pop4,
Gm28453, Zfp619, Syt3, Aspdh, Akt1s1, Tbc1d17, Mir707, Ptov1, Bcl2l12, Slc17a7, Odad1, Abcc8, Otog, Tph1, ENSMUSG00000109203, Nav2, Ano5, Gm45072, Gas2, Siglech, Tubgcp5, Ube3a, Mir344, Chrna7, Otud7a,
4930554H23Rik, Gm27252, Entrep2, Tars3, Tm2d3, Asb7, Lins1, Synm, Gm45102, 4833412C05Rik, Pgpep1l, Rgma, Chaserr, Gm44902, Gm45211, ENSMUSG00000104817, ENSMUSG00000108616, Ap3s2, ENSMUSG00000097699, Zfp710, Gm45203, Furin, Iqgap1, Ap3b2, Tm6sf1,
Tmc3, Stard5, Gm16638, Mesd, Gm49493, Grm5, Ctsc, Gm6240, E230029C05Rik, 2310010J17Rik, Picalm, Pcf11, Rab30, ENSMUSG00000074024, Tenm4, Gm15416, ENSMUSG00000089259, Usp35, Kctd21, Aamdc, Omp, Thap12, ENSMUSG00000086477, Dgat2, Map6,
ENSMUSG00000109002, ENSMUSG00000108985, P2ry2, Trim66, Btbd10, Cyp2r1, Xylt1, Gm45153, B230311B06Rik, Tmc5, Gprc5b, Gpr139, Eef2k, Scnn1g, Arhgap17, Gsg1l, Spns1, Coro1a, Gm21984, Sez6l2, Asphd1, Prrt2, Dctpp1, Bcl7c, Mir762,
ENSMUSG00000108504, Tacc2, Plekha1, ENSMUSG00000086108, Gm52996, Chst15, Gm10584, Gm45671, Gm28747, Uros, Bccip, D7Ertd443e, ENSMUSG00000109898, ENSMUSG00000110078, Pwwp2b, Inpp5a, Or6f2, Sct, Eps8l2, Slc25a22, Cd151, Tspan4, Polr2l, ENSMUSG00000109592, Krtap5-26,
Krtap5-23, Krtap5-25, Krtap5-22, Krtap5-5, Gm47762, Krtap5-1, Krtap5-4, Ifitm10, Gm38321, Kcnq1ot1, Nap1l4, Shank2, Prr36, ENSMUSG00000108941, Arglu1, Mir7654, Lig4, Abhd13, Ing1, Champ1, Erich1, ENSMUSG00000074461, Cln8, Gm16725, Gm21769,
Plat, Sfrp1, Kcnu1, ENSMUSG00000109603, Brf2, Dusp26, Smim18, Dctn6, Saraf, ENSMUSG00000110130, Eri1, Prag1, Gm26150, Trmt9b, Mir383, Mtus1, Asah1, ENSMUSG00000097491, Acsl1, Rwdd4a, Trappc11, Ing2, ENSMUSG00000074357, Gm45577, Gm45262,
Hdnr, Galntl6, Clcn3, ENSMUSG00000045746, Palld, Msmo1, Nat3, Psd3, 1700125H03Rik, Lzts1, Atp13a1, Zfp866, Nr2c2ap, ENSMUSG00000079033, Armc6, Sugp2, ENSMUSG00000087408, Pgpep1, Mast3, Myo9b, Haus8, Nr2f6, Niban3, Fcho1, Tpm4,
Nwd1, Large1, Hmox1, 1700011L22Rik, Rnf150, ENSMUSG00000110580, Dnajb1, Adgrl1, ENSMUSG00000086067, G430095P16Rik, Calr, ENSMUSG00000087685, Farsa, Gcdh, Trir, Lonp2, Gm27168, Rps13-ps1, Zfp423, Nkd1, Gm45641, Gm45289, Gm45290, ENSMUSG00000110274, Gm30606,
Gm45873, Mt3, Polr2c, Dok4, Adgrg1, Gm31036, Kifc3, ENSMUSG00000110623, Cdh11, Bean1, Pdp2, Phaf1, Tppp3, Hsd11b2, Ctcf, Agrp, Gm5914, Thap11, Nutf2, ENSMUSG00000110586, Zfhx3, ENSMUSG00000109868, Zfp821, Cmtr2, Vac14,
Gm26132, Wdr59, Bcar1, Tmem170, ENSMUSG00000089344, 4933408N05Rik, Cmip, 6430548M08Rik, ENSMUSG00000080549, Gse1, ENSMUSG00000097702, Clmb, Fbxo31, Zfpm1, A530010L16Rik, Spg7, Def8, Dbndd1, Ccsap, 2310022B05Rik, Trim67, Disc1, Ntpcr, Gm45875, Tarbp1,
Gm45805, Gm26397, Tomm20, Gucy1a2, Mir5618, ENSMUSG00000111061, 1700012B09Rik, Med17, Gm5119, Cdc37, Dnm2, Rab3d, Plppr2, Epor, Elavl3, Zfp810, Rp9, Gm16164, Herpud2, Gm29642, ENSMUSG00000085449, Snx19, ENSMUSG00000111109, Prdm10, 4930517E14Rik,
Gm27166, Cdon, Chek1, Ei24, Msantd2, Siae, ENSMUSG00000087047, Gramd1b, ENSMUSG00000097205, Gm35177, Clmp, Hspa8, Ubash3b, Mir100hg, Sc5d, ENSMUSG00000087456, ENSMUSG00000093745, Pou2f3, Gm47475, Nectin1, Usp2, Hyou1, ENSMUSG00000111088, Slc37a4, Upk2,
Tmem25, Gm48702, ENSMUSG00000110997, Sidt2, A830035O19Rik, Bud13, 4930448E22Rik, Gm47144, ENSMUSG00000094893, Tmprss5, Ttc12, Ncam1, Ppp2r1b, Gm16380, Sh2d7, Idh3a, Mir5710, Pstpip1, Arid3b, Islr2, 1600029O15Rik, Cd276, Adpgk, Gm20275, ENSMUSG00000111180,
ENSMUSG00000111169, 4933433G08Rik, Fem1b, Cln6, Calml4, Map2k5, Gm22571, Gm23344, ENSMUSG00000094411, ENSMUSG00000095868, Gm48855, Map2k1, ENSMUSG00000095892, Ubap1l, Spg21, Trip4, Usp3, Tpm1, Mir7241, Vps13c, Rora, Gm47233, Zfp280d, Gm27253, ENSMUSG00000096559,
Tmod3, Hmgcll1, Gm26903, Mlip, Cilk1, Mto1, Gm17324, Gm47430, Irak1bp1, Ttk, Ube3d, Gm47410, Morf4l1, Chst2, Paqr9, Rnf7, ENSMUSG00000101209, Gm37637, Pik3cb, Stag1, Pccb, Gm28979, ENSMUSG00000100807, ENSMUSG00000057710, Gm29143,
Amotl2, ENSMUSG00000084539, Rab6b, 5830418P13Rik, Gm47328, Nudt16, Acy1, Gpr62, Parp3, Rrp9, Dock3, ENSMUSG00000092963, Actl11, Camkv, Gm37974, Gmppb, Slc26a6, Shisa5, Plxnb1, Smarcc1, Gm42775, Elp6, Ptpn23, ENSMUSG00000089082, Ubp1,
Trim71, Cmtm7, Gpd1l, Osbpl10, Scn5a, Scn11a, Gorasp1, Ttc21a, Xirp1, 5830454E08Rik, ENSMUSG00000110730, Gm34425, Ulk4, ENSMUSG00000110863, ENSMUSG00000110751, Nktr, Klhl40, Gm47108, Pomgnt2, ENSMUSG00000111873, Gm47159, Tmem158, Fyco1, Plp2, Slc35a2,
Lancl3, Rpgr, Atp6ap2, AA414768, Usp9x, Jade3, Usp11, Akap17b, ENSMUSG00000080942, Stag2, Gm37564, Tex13d, Igsf1, Or1aa2, Fhl1, Zic3, Sox3, Tmem185a, Mir105, Pnma3, F8a, Pdzd4, Pdk3, Klhl15, Maged1,
Ophn1, Foxo4, Rps4x, Ftx, Gm6222, Slc16a2, Nexmif, ENSMUSG00000088298, Nap1l3, Pcdh19, Tmem35a, ENSMUSG00000102207, Tceal9, Rab9b, Tmsb15l, Tmsb15b1, Morc4, Psmd10, Atg4a, Acsl4, Pak3, Fam120c, A230072E10Rik, Cnksr2, Ap1s2,
Gpm6b, Gm1720, Tmsb4x, Mid1, Lypla1, Gm37988, Gm29520, Cpa6, Sulf1, Eya1, Kcnb2, 4930444P10Rik, Gm29649, 6720483E21Rik, Efhc1, B3gat2, Rab23, Gm26788, Imp4, Vma22, Cnnm3, Gm42417, Cox5b, Inpp4a, Tsga10,
Gm5099, Rpl31, Gm37265, Rnf149, ENSMUSG00000101299, Fhl2, Gm8357, Myo1b, Stat1, Gm53065, Hibch, Mstn, Ankrd44, Satb2, ENSMUSG00000100811, Klf7, Mettl21a, Gm28982, Rpl31-ps24, Plekhm3, Idh1, Unc80, Erbb4, Tns1, Gpbar1,
Inha, Mir6343, Acsl3, Utp14b, Serpine2, Fam124b, ENSMUSG00000065055, Slc19a3, Trip12, Fbxo36, 4933407L21Rik, B3gnt7, Gm28626, Akp-ps1, Alpi, Chrng, Agap1, Gbx2, LOC102637806, Ilkap, Per2, Ndufa10, Or6b3, ENSMUSG00000101995, Capn10,
Sned1, Mterf4, Gm28535, Ing5, Fam174a, Macir, Gm53038, B230216N24Rik, Relch, Pign, Phlpp1, Cdh7, Gli2, ENSMUSG00000101179, Ralb, Epb41l5, Dbi, 3110009E18Rik, ENSMUSG00000101386, Insig2, Gm37174, Mgat5, Ccnt2, 2900009J06Rik, Dars1,
Cd55, ENSMUSG00000085526, Pfkfb2, Gm29427, Yod1, Gm25549, Eif2d, Srgap2, Fam72a, Slc45a3, ENSMUSG00000088779, Gm29629, Gm10188, Mdm4, Gm29257, Pik3c2b, Btg2, ENSMUSG00000101955, Lgr6, Gm26642, Kif21b, Gm15850, Inava, Nr5a2, Dennd1b,
Gm37045, Kcnt2, Rgs2, Edem3, 2810414N06Rik, Tsen15, Rgl1, Gm15479, Gm46246, ENSMUSG00000103325, Cryzl2, Astn1, Cop1, Fmo1, Ccdc181, Atp1b1, Gm38210, Mpzl1, ENSMUSG00000088618, Tmco1, ENSMUSG00000088246, Dcaf8, Mndal, ENSMUSG00000084749, ENSMUSG00000102432,
Desi2, Kif26b, Gm24405, Acbd3, Sde2, Wdr26, Ccdc121rt1, Gm23690, Enah, Iars2, Gm37785, Slc30a10, Gm2061, Cenpf, Vash2, Gm31373, Rcor3, Kcnh1, A130010J15Rik, ENSMUSG00000103776, Gm16897, Ppp1r14c, Gm3266, Fbxo5, Rgs17,
Cnksr3, Gm30906, Fbxo30, ENSMUSG00000097007, Utrn, Stx11, Aig1, Gje1, Cited2, Nhsl1, Arfgef3, Gm32926, Ifngr1, Pde7b, E030030I06Rik, Slc2a12, Mir7663, LOC139637970, Enpp3, Med23, Akap7, Gm9767, Tmem200a, Arhgap18, Ptprk,
Rspo3, Gm48159, ENSMUSG00000110744, Rnf217, Rwdd1, Gm48045, Tspyl4, Hs3st5, Tube1, Fam229b, Gm16364, Traf3ip2, Slc60a2a, ENSMUSG00000090708, Ccdc162, Cep57l1, Sesn1, Snx3, Gm48066, Gm47392, Prep, Slc35f1, Ranbp2, Septin10, Sowahc,
Dnajb12, Anapc16, Ascc1, Slc29a3, Aifm2, Hk1, Hk1os, Kifbp, ENSMUSG00000105203, Nrbf2, Ado, Arid5b, Rhobtb1, A930033H14Rik, ENSMUSG00000112729, Tfam, Gm5779, ENSMUSG00000084622, Gm48158, ENSMUSG00000055872, Mif, Derl3, Prmt2, ENSMUSG00000112662, Trappc10,
Cstb, Plppr3, Abca7, Plk5, Csnk1g2, Oaz1, Diras1, Gm16099, Slc39a3, Creb3l3, Zbtb7a, Cactin, Gm47560, Txnrd1, Washc4, Nuak1, Gm47962, ENSMUSG00000111514, Prdm4, ENSMUSG00000054027, Gm16271, Ascl1, Mybpc1, Gm31592, Mir7688,
Mir7211, Gm29684, Socs2, 5730420D15Rik, Mrpl42, Gm48427, Gm33782, Btg1, Lum, Gm37631, Mgat4c, Acss3, Csrp2, Gm47880, Krr1, 1700030O20Rik, 4930579P08Rik, Rap1b, Gm37852, Cand1, Grip1, Grip1os3, Grip1os2, Llph, Gm48591,
Rassf3, Gm35696, Kics2, Tafa2, Gm19169, Gm9111, Dctn2, Gli1, Stat2, Cnpy2, Coq10a, Suox, Dgka, Mmp19, Itga7, ENSMUSG00000107400, Gm18755, Eif4enif1, Patz1, Rnf215, Cabp7, Thoc5, Ewsr1, Rhbdd3, Gck,
Gm11967, Zmiz2, ENSMUSG00000082333, Spred2, Actr2, Gm24917, Commd1, Fam161a, Usp34, Ahsa2, 1700030C12Rik, Gm47279, Ccdc85a, Rtn4, Cpeb4, Mpg, Fgf18, Dock2, Lncucc1, Psme2b, Cnot6, Mapk9, Tbc1d9b, Maml1, Cby3,
Mir804, Sar1b, Ube2b, Gm12204, Tcf7, Vdac1, Ccdc69, Gm2a, Mfap3, Fam114a2, Hand1, Gm12249, Zfp672, ENSMUSG00000087347, Sh3bp5l, 2810021J22Rik, Btnl10, Iba57, Mrpl55, 2610507I01Rik, Flcn, ENSMUSG00000098502, 4930412M03Rik, Trim16, Pmp22,
Hs3st3b1, Hs3st3a1, Pirt, ENSMUSG00000085926, Pik3r5, Pfas, Tnfsfm13, Tnfsf12, Nlgn2, Tmem256, Ybx2, Gm21988, Rnasek, Spag7, C1qbp, Dhx33, Gm57849, Tekt1, Camkk1, 4732414G09Rik, Ncbp3, Tax1bp3, Emc6, Ctns, Shpk,
Cluh, Rpa1, Smyd4, Prpf8, Mir3971, Pitpna, Abr, Bhlha9, Abhd15, Gm10392, Phf12, Dhrs13, Dhrs13os, Nek8, Mir7653, Slc46a1, Poldip2, Vma12, D11Bhm181e, Gm22947, Nlk, Lyrm9, Gm24887, ENSMUSG00000084969, Cct6b,
Zfp830, Rad51d, Unc45b, Heatr6, Appbp2, Appbp2os, ENSMUSG00000088091, Ypel2, Ppm1e, ENSMUSG00000095969, ENSMUSG00000098641, ENSMUSG00000104896, Mtmr4, Trim25, Nog, Cacna1g, Sgca, Ppp1r9b, Pdk2, Fam117a, Gm11521, Nxph3, Zfp652, Zfp652os, Skap1

Transcription factor: Neurod2 (neurogenic differentiation 2)
